# calcium ion transmembrane transport via high voltage-gated calcium channel

Organism: Homo sapiens
Source: miEAA, miRPathDB GO Biological process mature

microRNAs (2):
- hsa-miR-208a-3p
- hsa-miR-208b-3p
